# GCAAGGA

Organism: Rattus norvegicus
Source: miEAA, miRBase Seed family mature

microRNAs (1):
- rno-miR-211-3p
